# maintenance of cell polarity

Organism: Drosophila melanogaster
Source: Gene Ontology annotations
Aspect: biological process
Evidence codes: IMP mutant phenotype

The maintenance of established anisotropic intracellular organization or cell growth patterns.

Genes annotated directly (4):
- AnxB9 (Annexin B9): involved in, IMP PMID:21878499
- aPKC (atypical protein kinase C): involved in, IMP PMID:14657233
- Cdc42 (Cell division cycle 42): involved in, IMP PMID:15699212
- p130CAS (p130CAS): involved in, IMP PMID:20808771

Further genes annotated to more specific terms (15):
- alc (alicorn)
- crb (crumbs)
- Egfr (Epidermal growth factor receptor)
- Exo84 (Exocyst 84)
- Lkb1 (Lkb1 kinase)
- pnt (pointed)
- Rho1 (Rho1)
- Rok (Rho kinase)
- Sgt1 (suppressor-of-G2-allele-of-skp1)
- Shark (SH2 ankyrin repeat kinase)
- sqh (spaghetti squash)
- trol (terribly reduced optic lobes)
- TSG101 (Tumor susceptibility gene 101)
- tws (twins)
- Vps25 (Vacuolar protein sorting 25)

Identifier: GO:0030011
Parent terms: is a establishment or maintenance of cell polarity
Child terms with annotated genes: maintenance of apical/basal cell polarity (12); maintenance of neuroblast polarity (3)
